GPT2 (Saccharomyces cerevisiae): relations recorded in curated interaction databases

GPT2 interacts with ADH1 (IntAct) [PMID 16429126]; ALG5 (IntAct/BioGRID) [PMID 18467557]; CCR4 (BioGRID) [PMID 29158339]; CCT4 (IntAct) [PMID 19536198]; GCN1 (IntAct) [PMID 16429126]; MDN1 (IntAct) [PMID 16429126]; MED1 (IntAct) [PMID 16554755]; MED11 (IntAct) [PMID 16554755]; MED4 (IntAct/BioGRID) [PMID 16554755]; MED6 (IntAct) [PMID 16554755]; MED7 (IntAct) [PMID 16554755]; MED8 (IntAct) [PMID 16554755]; MRM1 (IntAct) [PMID 16429126]; MRPL10 (IntAct) [PMID 16429126]; MRPL17 (IntAct) [PMID 16429126]; MRPL24 (IntAct) [PMID 16429126]; MRPL27 (IntAct) [PMID 16429126]; MRPL3 (IntAct) [PMID 16429126]; MRPL36 (IntAct) [PMID 16429126]; MRPL39 (IntAct) [PMID 16429126]; MRPL44 (IntAct) [PMID 16429126]; RPL10 (IntAct) [PMID 16429126]; RPL27A (IntAct) [PMID 16429126]; RPL28 (IntAct) [PMID 16429126]; RPL3 (IntAct) [PMID 16429126].
GPT2 interacts with RPL5 (IntAct) [PMID 16429126]; RPL7A (IntAct) [PMID 16429126]; SSA2 (IntAct) [PMID 16429126]; UTP20 (IntAct) [PMID 16429126].